Relations of Homo sapiens MRPS18A in MSigDB transcription factor motif sets, through Pathway Commons

MRPS18A has its expression controlled by ELK1.